Transcription factor: NKX6-3 (NK6 homeobox 3)
Species: Homo sapiens
Database: ChEA3 tissue library, all tissues
Content: genes co-expressed with the factor in samples of this tissue

Co-expressed genes (300):
CHGA, ACVR1C, INSM1, PDX1, VWA5B2, ERO1B, GCK, ATP2A3, C11orf91, PLAGL1, RP11-480G7.2, MVK, PCSK1N, CDH22, MANEAL, CACNA2D1, ISX, MAB21L4, COX7BP1, PCSK1, GNAS, KRT18P52, SSTR3, TMEM179, RP11-768G7.1,
EVI5L, MAFA, SAMD5, CASR, HADH, RP11-710M11.1, NKX6-1, CELF3, SHISA7, SEZ6L2, RASA4, S100P, ANXA10, RP11-40A7.2, VN1R85P, ATP5MC1P7, GPR142, PTPRN2, RPL7P54, VIL1, TUBB4BP3, TLX3, RP11-402G3.5, SERPINA9, NR4A2,
TXNL4A, RP11-1223D19.5, MAFB, MYL6P2, RAP1GAP2, SLC34A3, CPE, ZNF516, COL6A4P2, ONECUT2, SAMD11P1, CACNA2D2, FAM222A, INS, CD22, RASA4B, ADCY8, FADS2, EMID1, EFNB1, KLHL29, STX1A, PLCXD3, ADAMTS13, TMPRSS6,
FOXP4, ZBTB9, SREBF2, MXRA5Y, AFF3, CRTC1, RPSAP67, TENM3, RP4-756H11.5, IRX5, EDARADD, HECTD4, ADGRL1, CELSR3, SLC29A1, RP11-40C6.2, NEIL1, CEP68, PNMA3, NMNAT2, LMX1A, ATP6V0E2, RPS8P6, USP42, SOBP,
DTX1, C14orf132, EBF3, BMP8B, PPP1R3E, RPSAP75, XKR7, GEMIN8P4, ELL3, MTF2, DNER, VDAC2P3, KCND1, TMEM35A, IRAG2, CADPS, PTPRN, AC003002.4, ACVR1B, KMT5AP1, TRIM64B, CDKN2C, RP11-777F6.3, SYP, SOWAHA,
AC006978.6, CDK14, AC018463.4, ASF1B, RP11-397E7.4, CD19, ABCB6, MAPT, TDH, ATP8A1, NXPH3, SSX7, MAPK8IP2, WDR6, ZFC3H1, DAZ4, ZSCAN18, MGAT3, NEURL1, KIF1A, CNTN1, RCAN3, ELAVL4, CAMSAP3, GNAT2,
PAX5, GABRA2, KIAA1549, MAGEL2, SIM1, ASCL2, FCRLA, ACLY, APLP1, BRI3BP, PPM1L, TSHZ2, CRYBA2, UBA52P8, SLC24A3, RHOBTB2, MTND1P15, GPRIN1, DPP3, KCNH2, SYT7, NF1P8, E2F1, CGB5, FRMD8,
BSG, NRN1, GNB1, ACTL6B, CLDN18, RP11-108B14.4, SLC18A3, NKX2-2, KCND3, SYT13, UNC13A, MGAT4A, ACAP3, CD72, CHRNB2, C6orf136, SLC7A8, PRMT6, HIPK4, SLC16A12, MNX1, CBX8, MS4A1, RPRD1B, PSD2,
MTUS2, GAD2, TMEM200A, RPL7L1, SLC10A4, FAM197Y9, PCSK2, UPF1, CLSTN3, RP11-365H23.1, CALR4P, TMED7-TICAM2, MYT1, RUNDC3B, ZNF10, HLA-DOB, PLEKHA6, GOLGA2P10, SLC17A6, RP5-935K16.2, CNIH2, PCSK9, MAB21L2, CACNA1B, AC007041.2,
CYP4F35P, MARK4, RPS6KA4, PGBD4P3, IQSEC3, CELF4, AC017079.3, RUNDC3A, ALPG, SCG3, QSOX2, GPR149, C12orf71, MAPRE3, CD79B, RP11-697E2.9, MEF2B, KIDINS220, PHC2, TUSC3, JPH3, NOL8P1, KLHL6, MEIS2, FFAR1,
CDKN2B, MEX3A, ULK1, AC096579.13, TLE5, CD180, PI4KA, AC073900.4, HMCES, GNB2, ABCC8, NUMBL, STK24P1, DYNLL2, IL12A, GNA11, GTF2IRD1P1, NCAM1, CDK5R2, SLC5A7, ING2, TMX4, RPS6KA3, FIZ1, TMEM63C,
VAT1L, SURF4, THBS3, SDHAF1, IFI27L1, PGAP4, TUBB8P11, GANAB, TSACC, RAB15, PODXL2, PARP1, AP000641.1, BMS1P12, RP11-680G24.4, DMTN, MAST2, LSS, ATG9A, BTBD6P1, FAM167A, ARF5, CRYGD, NUP210P3, TMEM37
